GO term: mitochondrial ADP transmembrane transport
Species: Candidozyma auris
Database: Gene Ontology annotations
Description: The process in which ADP is transported across a mitochondrial membrane, into or out of the mitochondrion.
Identifier: GO:0140021
Parent terms: is a ADP transport; is a purine-containing compound transmembrane transport; is a nucleotide transmembrane transport
Aspect: biological process
Evidence codes: IEA electronic annotation

Genes annotated directly (1):
- B9J08_000434: acts upstream of or within, IEA
